GO term: spore wall
Species: Aspergillus nidulans FGSC A4
Database: Gene Ontology annotations
Description: The specialized envelope lying outside the cell membrane of a spore.
Identifier: GO:0031160
Synonyms: spore coat
Parent terms: is a cell wall
Child terms with annotated genes: ascospore wall (2)
Aspect: cellular component
Evidence codes: EXP inferred from experiment; IDA direct assay; IEA electronic annotation

Genes annotated directly (8):
- ANIA_00940 (uncharacterized protein): located in, EXP PMID:24722460; IEA
- ANIA_01837 (hydrophobin family protein): located in, EXP PMID:24722460; IEA
- ANIA_06401 (uncharacterized protein): located in, EXP PMID:24722460; IEA
- ANIA_07539 (hydrophobin family protein): located in, EXP PMID:24722460; IEA
- ANIA_07735 (putative extracellular cellulase CelA/allergen Asp F7-like): located in, IDA PMID:18406638
- dewA (hydrophobin dewA): located in, EXP PMID:24722460; IDA PMID:7651135; IEA
- rodA (hydrophobin rodA): located in, EXP PMID:2065971; IDA PMID:15691953; IEA
- treA (acid trehalase treA): located in, IDA PMID:9140977

Further genes annotated to more specific terms (2):
ANIA_04248 ANIA_04636
